Cell type: T lymphocyte, pancreas
Species: Homo sapiens
Database: Human Reference Atlas ASCT+B tables
Located in: Exocrine pancreas; Islet of Langerhans
Organ: pancreas

Gene markers (4):
CD8A CD3 CD4 PTPRC
